Organism: Homo sapiens
Source: ChEA3 tissue library, fibroblast
Content: genes co-expressed with the factor in samples of this tissue

Co-expressed genes (300):
LPO WNT9B C2orf81 ZNF92P1Y RP3-378P9.1 AC005077.5 AC138517.5 CR1 CYP17A1 CTC-559E9.2 CCL22 TCEA1P1 TLR8 SLC47A1 CNBD2 NOS2P3 STMND1 SEC14L4 KIR3DX1 CEACAM22P ZNF169 AGXT SMARCE1P6 OPRD1 AC016712.1
ZBTB8B MKRN9P IKZF3 PCDHB11 KCNJ18 VAV1 CFAP97D1 TMEM268 RP11-339B9.1 ZNF345 PRSS40A DNAJC16 AC063976.7 RINL TRIM80P RP11-74E24.2 PSPN NPHS1 ONECUT3 ABHD1 LRG1 ZNF843 GARIN2 TAS2R4 GPR12
ARIH2OS AL022578.1 FBXO43 GDF9 PRRG4 PCDHGA8 SEPHS1P4 SNX29P2 IYD IL10 RP11-74M13.4 SIDT1 TBX6 CD5 MED28P8 AC098824.6 AC156455.2 FCRL2 FAR1P1 GYG2P1 RP11-52B19.10 RP11-551L14.4 CCDC57 YWHAQP5 HERC2P4
SLC7A13 SCART1 GNG7 NR1I3 ATP1A4 NCCRP1 FAM227A NLRP12 ADAMTS7P4 TCF23 FAM74A4 KCNH6 TFAP2C ZNF321P STPG3 SCN3B IL12RB1 TMEM78 MYO1F AC007562.1 ZC3H12D TBC1D27P ZFP92 KCNC2 GP2
ZNF665 AC110926.4 AIRE RP1L1 CTD-2037K23.1 CEP126 CX3CL1 AC021021.1 DMBT1L1 RP11-252I13.1 C6orf141 MOGAT2 SCN11A COL28A1 APOC1P1 SULT2A1 PLEKHM1P1 SLC13A5 C5AR1 APOLD1 SLC27A1 RP11-805L22.2 RP11-58E21.1 CD300LG RP11-362F19.2
ZIK1P1 LILRB1 SERPINA10 NR5A2 MSANTD2P1 AC005154.7 RSPH3 CFAP299 LHFPL5 OTUD6A NYAP2 AL353898.1 TRPV1 AC105339.1 ZNF785 CABP4 KANK3 ENPP7P14 AC008565.1 CTD-2547L16.3 TMEM105 CLEC7A C4BPB MZB1 RP11-307A17.2
ANKRD20A3P FKBP9P1 PRR19 TCEAL6 RP11-486A14.1 MEFV NOTCH4 G6PC2 RP1-283E3.4 PINLYP DGKB CATSPERG MAPT TENT5A FRMPD3 PLEKHH2 MAB21L3 ETF1P2 SMIM5 CCDC88B GPR132 CH17-5A7.1 LRRD1 CARD14 AL365202.1
DNAAF1 DAPK2 ARHGAP42P5 SMPD3 PRDM16 WBP2NL TRIM58 PTCHD1 AC007325.1 SPACA6 SLC22A11 FBXW10 GRAMD2A EXOC3L2 FN3K TMC8 RP11-531F16.3 GLTP CXCL16 RILPL1 CYP1A2 SFTPB STKLD1 ZNF527 ANKRD45
SLC9B1 ST18 ZNF366 R3HDM2 NIM1K CTC-471J1.10 RP11-466F5.6 TNFRSF9 RSPH10B2 PRR25 HOATZ KLF17 RP11-124D2.7 RASSF6 EPHA10 ING1 PKD1L2 SPN ASPA AC092066.6 DCDC1 RHBDL2 PRMT8 GGT6 ANKRD30BP2
KCNJ14 CFAP107 ASB18 VSIG1 CTB-134H23.3 CELA2A RBMS3 RP11-566K19.12 ARL11 RSPH10B SLC25A34 PRXL2C PODNL1 SPTB TERB1 SLC47A2 RP11-231P20.2 RPL12P10 KCNE3 SLFN12L RP11-33E24.3 RP11-33O4.2 MILR1 MTCO3P21 CMB9-22P13.1
SDR42E1 LINC03042 GPR173 NPIPA7 KCP CYP8B1 RASAL1 P2RX7 FOS DUOX1 NUDT19 RP11-460I13.6 RP11-579D7.8 RP11-18B16.1 TFR2 GRK4 EBF1 SYDE2 MIDEAS ART3 TNFSF14 LA16C-431H6.6 ZNF793 FAM9C NOTO
RPL7P13 C12orf60 SLC14A2 RP11-624J6.2 CIROZ CYP4F8 NLRP11 TRPV3 RPS6KL1 MR1 PYGM ZNF747 RP3-455J7.3 RP11-507K12.1 SLC22A25 SLIT2 DNAJB7 SLC23A3 ENTPD1 SNRPFP1 MRPL30P1 FBXO48 ATP6V0D2 BSND PLAC8

Transcription factor: RFX2 (regulatory factor X2)
